# negative regulation of nitric oxide biosynthetic process

Organism: Saccharomyces cerevisiae S288C
Source: Gene Ontology annotations
Aspect: biological process
Evidence codes: IMP mutant phenotype

Any process that stops, prevents, or reduces the frequency, rate or extent of the chemical reactions and pathways resulting in the formation of nitric oxide.

Genes annotated directly (1):
- DRE2 (electron carrier DRE2): involved in, IMP PMID:27178802

Identifier: GO:0045019
Synonyms: down regulation of nitric oxide biosynthetic process; down-regulation of nitric oxide biosynthetic process; downregulation of nitric oxide biosynthetic process; negative regulation of nitric oxide anabolism; negative regulation of nitric oxide biosynthesis; negative regulation of nitric oxide formation
Parent terms: is a negative regulation of biosynthetic process; is a regulation of nitric oxide biosynthetic process
Regulates: negatively regulates nitric oxide biosynthetic process
